GO term: negative regulation of cytoskeleton organization
Species: Rattus norvegicus
Database: Gene Ontology annotations
Description: Any process that stops, prevents, or reduces the frequency, rate or extent of the formation, arrangement of constituent parts, or disassembly of cytoskeletal structures.
Identifier: GO:0051494
Synonyms: down regulation of cytoskeleton organization; down-regulation of cytoskeleton organization; downregulation of cytoskeleton organization; negative regulation of cytoskeleton organisation
Parent terms: is a negative regulation of organelle organization; is a regulation of cytoskeleton organization
Regulates: negatively regulates cytoskeleton organization
Child terms with annotated genes: negative regulation of actin filament depolymerization (35); negative regulation of actin filament polymerization (50); negative regulation of microtubule polymerization or depolymerization (55); negative regulation of actin filament bundle assembly (40); negative regulation of centrosome cycle (12); negative regulation of actin nucleation (9); negative regulation of sarcomere organization (3); negative regulation of cardiac myofibril assembly (1)
Aspect: biological process
Evidence codes: ISO sequence orthology

Genes annotated directly (1):
- Espn (espin): involved in, ISO

Further genes annotated to more specific terms (169):
Clasp1, Ttbk2, Dbn1, Tpm1, Gsn, Pik3r1, Kifc1, Tmeff2, Ppp1r9a, Stmn2, Smad4, Coro1a, Cdh5, Cyrib, Hdgfl3, Map2, Capg, Inpp5j, Cib1, Pick1, Capza1, Coro1b, Mir138-1, Prkn, Inpp5k,
Ssh1, Tubb3, Capzb, Lmod2, Slit2, Taok1, Kat2a, Arhgap28, Diaph3, Wdr47, Gmfg, Spef1, Snca, Cdk5rap2, Gas2l2, Vil1, Cfl1, 4933400A11Rik, Nubp1, Eml4, Was, Arhgef7, Stmn1, Add2, Hdac6,
Kat2b, Npm1, Dlc1, Plekhh2, Pik3ca, Shroom2, Oaz3, Arap1, Svil, Prkcd, Avil, Cgnl1, Trim54, Tubb4b, Specc1l, Hip1r, Katnb1, Tmod4, Trim37, Wasf2, Rbm14, Frmd7, Ckap2l, F11r, S1pr1,
Dnai3, Mir138-2, Fkbp4, Mkks, Flii, Sgk1, Capza2, Tmod2, Pak2, Pfn1, Kank4, Rab40b, Bbs4, Rdx, Clip2, Tpx2, Swap70, Ssh2, Ccnf, Camsap1, Cenatac, Arhgef18, Map3k1, Shank3, Coro2b,
Tmsb4x, Tacstd2, Scin, Pfn2, Ssh3, Fhod3, Capn1, Tbcd, Atxn7, Kank2, Mfn2, Nav3, Capza3, Tjp1, Map1a, Pecam1, Tubb6, Fgf13, Saxo6, Ckap2, Kank3, Tubb5, Bmerb1, Kank1, Ccdc88c,
Tlr2, Clip3, Mapre1, Dyrk1a, Phldb2, Tmsb15b2, Camsap2, Map1b, Eps8, Bbof1, Lmod3, Vill, Tmod3, Rhpn1, Add3, Shank1, Arfgef1, Rhpn2, Mid1ip1, Myoc, Map6d1, Ctnna2, Mir20a, Twf2, Arhgef2,
Cav3, Tubb4a, Add1, Mid1, Myadm, Tmem67, Lmod1, Gas2l1, Apc, Lima1, Gmfb, Mir21, Tmod1, Ppfia1, Arhgap6, Clasp2, Eml2, Arpin, Twf1
